microRNA set: procollagen-proline 4-dioxygenase activity (GO:0004656)
Species: Mus musculus
Database: miEAA, GO Annotations indirect mature

microRNAs (12):
- mmu-miR-9-5p
- mmu-miR-122-5p
- mmu-miR-466i-5p
- mmu-miR-15a-5p
- mmu-miR-30e-5p
- mmu-miR-675-3p
- mmu-miR-669h-3p
- mmu-miR-466l-5p
- mmu-miR-466d-5p
- mmu-miR-669k-3p
- mmu-miR-129-5p
- mmu-miR-466k
